SLC22A18AS (Homo sapiens): relations recorded in MSigDB transcription factor motif sets

SLC22A18AS has its expression controlled by HNF4A; JUN; MAFG; NFE2; NFE2L1.